# PMC8971392-41398 2022 1905 MOESM4 ESM.xlsx-LPS stimulation-Table S3 Top Differentially Expressed Genes FDR-corrected P-value 0 01 Absolute log2FC 2 Identified In Monocytes After LPS Treatment IRF6

Organism: Homo sapiens
Source: Enrichr library Rummagene transcription factors
Set type: gene sets mined from supplementary tables of open-access papers
Resource: https://rummagene.com/

Genes (139):
ACTB, ACTG1, ACTR3, ADA, ADAR, ALDOA, ANPEP, ANXA2, ANXA2P2, ANXA5, AQP9, ARL8B, ASAP1, ATP13A3, ATP6V0B, ATP6V0E1, BIRC3, BNIP3L, C3, CAPG, CCL18, CCL20, CCL22, CCL3, CCL3L1,
CCL3L3, CCL4, CCL4L1, CCL4L2, CD44, CD83, CFLAR, CHST2, CKB, CLDND1, CREG1, CSTB, CTBP1, CTSB, CTSH, CTSL, CTSV, CXCL1, CXCL2, CXCL3, CYBA, CYP1B1, DNAJC7, DUSP5, EDARADD,
EIF4G2, EMP3, ENO1, EPB41L3, FCER1G, FCGR2A, FLNA, FNBP1, GCH1, GPX4, HBB, HBD, HCK, HNRNPA2B1, ID2, IDO1, IER3, IFI30, IL12B, IL1A, IL1B, IL1RN, IL2RA, IL2RG, IL36G,
ILK, INHBA, INSIG1, IRAK2, ITGA1, KDM6B, LAMP3, LCP1, LDHA, LGALS3, LGALS8, LYN, MACROH2A1, MAP3K8, MARCKS, MMADHC, MSN, MYH9, NOP10, NPTN, OGFRL1, PABPC1, PABPC3, PARK7, PFN1,
PIK3AP1, PILRB, PKM, PLA2G7, PRDX1, PRORP, PSAP, PTGS2, RAB10, RAC2, RAP1B, RAP1BL, RNASEK, SEC61B, SERPINA1, SERPINB1, SERPINB2, SERPINB6, SERPINB9, SGPP2, SH3BP5, SLC43A3, SOD2, SPPL2A, SQOR,
SQSTM1, SRC, TFPI2, THBS1, TMEM123, TPI1, TRAF1, TUBA1A, TUBA1C, TXN, UFC1, UQCR10, UXT, VIM

Study: PMC8971392
